Organism: Homo sapiens
Source: miEAA, NPInter mature

microRNAs (1):
hsa-miR-193b-3p

microRNA set: ZNF71
